junctional epidermolysis bullosa non-Herlitz type
Rattus norvegicus, Rat Genome Database disease ontology annotations

A junctional epidermolysis bullosa characterized by skin and mucosal blistering, nail dystrophy or nail absence and enamel hypoplasia and that has material basis in homozygous or compound heterozygous mutation in several genes including COL17A1, ITGB4 and the 3 genes that encode the subunits of laminin-5: LAMA3, LAMB3, and LAMC2. The non-Herlitz type is less severe than the related Herlitz type of junctional epidermolysis bullosa.

Identifier: DOID:0060738
Synonyms: epidermolysis bullosa junctionalis, Disentis type; epidermolysis bullosa junctionalis, non-Herlitz type; epidermolysis bullosa junctionalis, severe nonlethal; generalized junctional epidermolysis bullosa, non-Herlitz type; JEB-nH gen; JEN-nH
Parent terms: is a autosomal recessive disease; is a junctional epidermolysis bullosa
Child terms with annotated genes: Junctional Epidermolysis Bullosa 4, Intermediate (1); Junctional Epidermolysis Bullosa 1A, Intermediate (4); Junctional Epidermolysis Bullosa 2A, Intermediate (1); Junctional Epidermolysis Bullosa 3A, Intermediate (1); Junctional Epidermolysis Bullosa 5A, Intermediate (1)
Evidence codes: ISO sequence orthology; ISS sequence or structural similarity

Genes annotated directly (5):
- Lamc2 (laminin subunit gamma 2): ISO from CTD PMID:24550734; ISO from ClinVar PMID:25741868; ISS from MouseDO
- Lama3 (laminin subunit alpha 3): ISO from ClinVar PMID:10366601; ISS from MouseDO
- Lamb3 (laminin subunit beta 3): ISO from CTD; ISO from ClinVar PMID:10577906; ISS from MouseDO
- Itgb4 (integrin subunit beta 4): ISS from MouseDO
- Col17a1 (collagen type XVII alpha 1 chain): ISO from ClinVar PMID:12813757; ISO from CTD PMID:24550734; ISS from MouseDO
